Cell type: Primordial germ cell, Ovary
Species: Mus musculus
Database: CellMarker 2.0
Cell Ontology: CL:0000670
Papers: Dissecting the initiation of female meiosis in the mouse at single-cell resolution. Cellular and molecular life sciences : CMLS 2020 (PMID 32367190)
Tissue: Ovary
Condition: normal

Marker genes (3):
- Cdx4 (caudal type homeobox 4): experiment (PMID 32367190)
- Cenpf (centromere protein F): experiment (PMID 32367190)
- Dazl (deleted in azoospermia-like): experiment (PMID 32367190)
